Organism: Danio rerio
Source: FishEnrichr library GO Biological Process 2018
Set type: genes annotated to a Gene Ontology biological process

Genes (13):
blm, brca2, cenps, cenpx, dna2, eme1, eme2, fbh1, mms22l, smarcal1, tonsl, wrn, zranb3

Gene set: replication fork processing (GO:0031297)
